Organism: Homo sapiens
Source: Harmonizome dataset Klijn et al., Nat. Biotechnol., 2015 Cell Line Gene CNV Profiles
Set type: cell line
Association: gene-cell line associations by copy number variation of gene across cell lines
Measurement: copy number variation by microarray

High copy number (1639):
LOC100509780 CAPSL DHX29 MIR3650 LIFR-AS1 C5orf22 MTREX UGT3A2 UGT3A1 HSPB3 LINC02899 DNAJC21 EGFLAM-AS4 EGFLAM-AS2 RAD1 CCNO MAP3K1 SETD9 LOC100506406 MROH2B SEMA5A CDH9 EGFLAM MIER3 LSP1P3
SUB1 FYB1 PURPL MTMR12 C6 IL7R LIFR TTC23L BRIX1 MIR4458 FASTKD3 MIR4458HG SNORD123 SNHG18 TAS2R1 MTRR LOC285692 FBXL7 RICTOR SLC38A9 MIR5687 DDX4 PLPP1 RNF138P1 CDH6
MCIDAS MIR580 LMBRD2 SKP2 OXCT1 FBXO4 RIMOC1 PDZD2 GHR PLCXD3 CPLANE1 LOC442132 MIR449C MIR449B MIR449A GPX8 SPEF2 LOC646719 PRKAA1 LOC401177 RPL37 LOC100506548 SNORD72 CARD6 TTC33
PTGER4 MARCHF11 C7 RANBP3L NADK2 LOC729506 TARS1 LOC340113 BASP1 AMACR C1QTNF3-AMACR SLC45A2 C1QTNF3 SLC1A3 WDR70 LOC100130746 C9 SNX18 NIPBL OSMR LOC340107 DAB2 CFAP90 PRLR PRDM9
DNAH5 ADAMTS12 MIR4636 MIR887 LOC401176 MIR4279 CDH18 RXFP3 AGXT2 CTNND2 LOC100506639 NIM1K ZBTB35 ANXA2R LOC153684 LOC100132356 FLJ32255 LOC648987 LOC730974 SELENOP CCDC152 HMGCS1 KBTBD11 MYOM2 NUP155
TENT4A LOC100133299 LOC100130744 OTULIN OTULINL TRIO DLGAP2 RAI14 ADAMTS16 NPR3 CDH10 DROSHA MIR3674 IL31RA ANKRD55 IL6ST NDUFS4 FLJ31104 CLN8 MIR596 NNT GPBP1 NNT-AS1 PAIP1 TMEM267
C5orf34 CCL28 ARHGEF10 LOC286083 LOC100131395 SRD5A1 NSUN2 LINC01018 MRPS30 LINC01194 ACTBL2 GUSBP1 LOC100506217 CDH12 GOLPH3 LOC729915 ANKH LOC100506674 PLK2 MIR4637 LOC100128508 LINC01020 CDC20B ZFR MIR579
HCN1 KIF26B PMCHL1 GAPT MIR548AE2 FGF10 EXOC3-AS1 EXOC3 SMYD3 NKD2 SLC9A3-OT1 LOC100288152 LOC100506766 TRIP13 LOC100506688 SLC9A3 NDUFS6 MRPL36 CEP72 AHRR TDRP MIR4456 SLC12A7 FBXO25 MIR4635
ADCY2 LINC02145 ARL15 LINC01511 CLPTM1L SLC6A3 MIR4457 LINC01140 HS2ST1 SELENOF MOCS2 LOC257396 UBE2QL1 TERT MED10 LOC100506188 DRC8 SH3GLB1 ICE1 SLC6A18 TPPP CLCA3P PDCD6 LMO4 LINC01364
FST HNRNPU MYO10 PLEKHG4B LINC01019 COX20 IRX4 MIR760 MIR3124 LPCAT1 ZNF672 ZNF692 SH3BP5L CLCA4 IRX1 DAP SDHA LOC100506858 OR2W5 DNTTIP2 AKT3 CCDC127 LRRC14B SLC6A19 LINC01347
BASP1-AS1 ZBTB18 MIR4278 LOC339529 LOC440742 IRX2 CEP170 GCSAML-AS1 LOC728613 SDHAP3 OR2L5 OR2L1P OR2L13 OR2C3 GDNF SDCCAG8 GCLM OR2AK2 PGBD2 OR2L3 OR2L2 IRX2-DT MIR4277 ZNF670-ZNF695 RETREG1
ZNF496 OR14I1 PLD5 OR2T1 DESI2 LYPD8 OR2M1P OR2T6 MIR4677 OR2L8 ANKRD33B ROPN1L CATSPERE ZNF695 OR2G6 OR2T5 CMBL OR2T8 MARCHF6 OR2M5 ZNF622 CCT5 OR2T34 AHCTF1 WDR64
ZNF670 ATPSCKMT SPMIP3 OR2T2 OR2T3 ADSS2 TAFA5 LINC01354 OR2T4 LINC01341 ZNF669 LINC02897 OR2M2 LOC284933 OR2T29 TRIM58 ARHGAP8 SCCPDH OR2T27 OR14C36 CNST MAP1LC3C OR6F1 CHML OPN3
OR2W3 OR2T35 OR14A16 PRR5-ARHGAP8 KMO EFCAB6 ZDHHC11 OR1C1 SHISAL1 KIF28P OR2M3 GCSAML EXO1 MPPED1 PRG4 CYP2C9 TAF13 MIR4535 OR11L1 ZNF124 CYP2C19 OR13G1 OR2M7 FH BRD9
PTGS2 SULT4A1 TPR ZDHHC11B ZMAT4 KIAA0930 PARVG MIR3667 EFCAB6-AS1 LARGE1 CYP2C8 LOC90834 CELSR1 OR2M4 TBC1D22A PDLIM1 BRD1 GTSE1 CLCC1 ACSM6 GRK4 HTT-AS PHF21B MIR3916 CSMD1
OR2G3 LOC255654 OR2G2 LPEQ6126 SPATA42 GPSM2 MIR1249 TFB2M PDC OR2T33 OR2T12 PVALB PGAM1 KLHDC7B ALG10 LARGE-AS1 STAMBPL1 ACTA2 CHKB-DT CHKB TBC1D22A-AS1 SYCE3 MMS19 ZDHHC16 CHKB-CPT1B
TRMU EXOSC1 RTL6 RRP12 CPT1B MIR3201 BIK FRAT2 FRAT1 CACNG2 RBFOX2 SHANK3 LINC00898 ODR4 C22orf46P SAMM50 HDAC10 MCAT TST GTSE1-DT NCAPH2 LMF2 SCO2 OCLM PARVB
WDR47 MPST NUP50 MAPK12 LINC01310 TYMP CIMAP1B TUBGCP6 MAPK11 IFT27 NUP50-DT CIMIP4 NCF4 FAS-AS1 FAS PLXNB2 ATXN10 MIR4762 MEI1 TMPRSS6 PRR5 LOC100506813 DENND6B ANKRD22 MAPK8IP2
LINC00207 KCTD17 IL2RB LOC339685 PACSIN2 NAGA PHETA2 SMDT1 NDUFA6 TTLL1 TSPO ARSA NDUFA6-DT FOXRED2 ZBED4 ADM2 MIOX VN1R5 SBF1 MIR3667HG LOC100506562 GRAMD4 RPL23AP82 RABL2B ACR
SNU13 SEPTIN3 AKNAD1 CSF2RB MIR4679-1 MIR4679-2 XRCC6 TTC38 SELENOO PPP6R2 PTEN MIR107 LOC389607 EIF3D CCDC134 SREBF2 LL22NC01-81G9.3 LIPA SMIM45 SHISA8 CENPM TNFRSF13C MIR378I MIR33A PNPLA3
TCF20 WBP2NL MIR4764 KLLN CDPF1 CH25H TXN2 PRLHR PNPLA5 LOC143188 MYH9 LIPM CYP2D6 CYP2D7 PKDREJ SCUBE1 CCDC186 MIR2110 TDRD1 TRABD IFIT2 MARVELD1 TARBP1 ATAD1 DESI1
AVPI1 TTLL12 LOC100506679 C1QTNF6 ALG12 MOV10L1 MIR4766 PI4K2A SLC25A17 EIF3L MIR659 MIR658 ANKRD54 ENTHD1 CERK ERICH1 LOC401442 SMTN SLC5A1 INPP5J MICALL1 GALR3 GCAT RNLS COA6
ST13 SIRAL2 CFL1P1 PPARA IDO2 IDO1 XPNPEP3 UPK3A DNAJB7 ARFGAP3 SSTR3 LINC00229 RAC2 C22orf42 AP1B1P1 PANX2 RFPL2 TTC28 TCIM SLC5A4 DRG1 LOC100506737 LOC100652925 SELENOM CSDC2
PMM1 RNU12 RFPL3 RFPL3S FBLN1 LOC339666 CYB5R3 TRIOBP H1-0 POLR2F C22orf23 SOX10 EIF4ENIF1 PAPSS2 SLC16A12 MIR3199-1 MIR3199-2 MIR4534 ELFN2 PLA2G3 SYT10 RNU6-28P LOC100130899 POLDIP3 CDC42EP1
OGFRP1 TTC28-AS1 LGALS2 SACK1F GRAP2 NOL12 LGALS1 RIBC2 MIR1281 MFNG PITPNB APOL5 SNORD43 RPL3 SNORD83A SNORD83B SNORD139 FHIP2A PDXP RBX1 TRUB1 RRP7BP TUG1 CARD10 MLC1
MORC2 RTCB CRELD2 LHFPL7 CHEK2 EP300 AMN1 BPIFC CBY1 SUN2 GTPBP1 FAM227A TOMM22 JOSD1 SFI1 RNF185 LIMK2 PIK3IP1 PATZ1 MGC15705 LINC01521 OSBP2 MIR3928 DEPDC5 PRR14L
GGA1 SH3BP1 MIR3200 SERHL2 SMC3 SYNGR1 MCHR1 DUSP18 ETFBKMT CYTH4 PRR34-AS1 PRR34 LINC00899 APOL6 DNAL4 SMNDC1 SYN3 PISD YWHAH NPTXR YWHAH-AS1 DENND5B FGD4 FBXO7 DMC1
CBX6 H3-5 SMC1B LOC100509445 BAIAP2L2 DENND5B-AS1 ARL3 KDELR3 FAM87A GRK3 FLJ13224 SINHCAF A4GALT ADAM5 ADAM2 LOC100506271 MORC2-AS1 LOC100506544 ADAM32 DDX17 TRIM8 APOL1 PICK1 DUSP5 SLC16A8
L3MBTL2 LOC100128531 MAFF TTLL8 SLC35E4 TMEM184B KIAA1671 PLA2G6 ATP5MGL TNRC6B ADSL POLR3H MIRLET7BHG MIRLET7A3 MIRLET7B MIR4763 MIR3619 ACO2 RESF1 NOP14 SGSM3 ACSL5 HSCB OVOS2P HMGXB4
PHF5A APOL2 TAB1 LOC100506472 TOB2 APOBEC3H ADAM18 TCN2 LOC730668 CBX7 ISX MB DNM1L CHADL ZC3H7B SEC14L4 SEC14L6 TIMP3 MRTFA RANGAP1 CCDC117 APOBEC3G PES1 APOBEC3F NFAM1
MN1 PDGFB TEF XBP1 WNT7B KCNJ4 MYO18B MTMR3 LOC400927 CACNA1I MIEF1 ATF4 RPS19BP1 YARS2 SDC4P SEC14L3 TOM1 BICD1 GUCY2GP ASCC2 CSNK1E CCDC157 KIAA1656 SF3A1 TBC1D10A
CRYBB3 GAL3ST1 HORMAD2 IL17REL OR4F21 MGAT3 HMOX1 MIR3909 APOL4 OSM RPL23AP53 APOBEC3A APOL3 CRYBB2 SGSM1 RNF215 ZNF596 SEC14L2 APOBEC3D MIR548F1 CASTOR1 LOC100130964 LIF MTFP1 LOC100507657
PIM3 TCF12 GSTTP2 ZNRF3 CCL3L3 TBC1D3B HPS4 PKP2 CABIN1 LOC646513 ASPHD2 NIPSNAP1 UNC45B AP3M1 MCM5 TFIP11 LOC100507599 APOBEC3B SRRD APOBEC3C THOC5 SUSD2 LOC100652894 TPST2 UNC13C
NEFH COL11A1 LOC391322 GSTT1 NF2 GSTT4 VCL ALDH1A2 UQCR10 LOC145783 RSL24D1 KREMEN1 ZNRF3-AS1 RASD2 BCR HKDC1 RAB36 LOC646813 GSTT2 ZMAT5 LOC648691 RFPL1S RFPL1 MIR548J MIAT
SDF2L1 CCDC116 C22orf31 SPECC1L GGT5 POM121L9P CABP7 SEZ6L POM121L1P GGTLC2 SRGN UPB1 OOSP2 DDT DDTL SYNPO2L GSTT2B MIF NOP14-AS1 FAM241B USP18 CRYBB1 RAB27A CRYBA4 MORN4
H2BC5 GGT3P LOC727983 LOC642643 LOC100652871 PRAME MIF-AS1 H1-4 EWSR1 IGLL5 FBXW4P1 YDJC IGLC1 RASL10A MIR650 ZNF280A SLC2A11 LOC388882 GAS2L1 AGAP5 BMS1P4 MIR3653 SNORD125 CHCHD1 GLUD1P3
AP1B1 ZNF280B LOC100287541 CCNB2 RHBDD3 TUBA8 VPS26A SUPV3L1 ZNF70 SMARCB1 DERL3 MYO1E WAC UBE2L3 NUDT5 GUCD1 CHCHD10 C22orf15 MMP11 ZSWIM8 SEC24C VPREB3 SNRPD3 MS4A3 ZSWIM8-AS1
POFUT4 MS4A1 AA06 MS4A4E DNAAF4 SEC61A2 MS4A4A MIR301B MIR130B LYRM4 MIR548AK H2AC6 ADORA2A-AS1 H2BC4 ADORA2A LOC283070 H1-6 BTBD8 MIR628 NDST2 DNAAF4-CCPG1 SERHL H4C3 MIR2116 LDHAL6B
DHTKD1 MS4A6A ZNF280D BTBD18 SELENOH POTEH LOC100508046 LOC400879 OR11H1 GLMN TMX2-CTNND1 RPAP2 RGL4 CTNND1 PYGO1 PIERCE2 SLC35G3 CCPG1 WAC-AS1 PIGB RSPH14 OR10Q1 GFI1 PIWIL3 OR9I1
OR6Q1 TOP1P2 PPIL2 MIR3691 CDC123 GUSBP11 TMX2 YPEL1 HFE BAMBI OR4C16 ADAM10 PRTG ZDHHC5 C1orf146 DAXX ZBTB22 GNAZ H2BC6 OR1S1 OR1S2 OR9Q2 OR9Q1 TFAP2D LRP4-AS1
ZDHHC8BP LRP4 EPHX4 ARHGAP12 CKAP5 RNF111 MS4A7 CAMK2G CNTF SPPL2A PACSIN3 ARFGAP2 MS4A14 TFAP2B DPYD H1-2 F2 GLYATL2 OR10W1 LINC00926 GLYAT OR5B17 EMID1 MED19 RCOR2
ONECUT1 RNPC3 SLFN5 MS4A5 MS4A2 C4A LINC00837 DXO WHR1 C4B_2 C4B TNXB TNXA CYP21A1P CYP21A2 ATF6B FKBPL TEX9 MNS1 SLC16A9 H4C13 H3C11 CDYL GMDS TAPBP
LINC01311 SLC25A1 MYO5C MS4A6E RFX7 HSP90AB4P PPP1R3G PTCHD3 BCRP3 POM121L10P SNORD67 MIR1266 MIR5582 SLC43A1 MYO5A H1-5 H4C12 H2BC15 H2AC16 H2AC15 ZNF408 H4C5 H4C4 H3C4 H2BC7
H2AC7 GGT1 LOC100652901 PPT2-EGFL8 H4C9 H2AC11 VIM-AS1 ATP6V1E1 H4C11 H2BC12 H2AC12 MIR3143 RBM20 LINC00845 EGFL8 H4C2 H4C1 H3C2 H2AC4 H3C1 CES5AP1 BRDT LRP5L WDR46 B3GALT4
RPS18 PFDN6 RGL2 TFAM H2BC11 TSSK2 ESS2 LRRC75B OR4C46 RNU6-45P COX8A NAA40 H3C10 H2BC13 H2BC14 H2AC13 H2AC14 H3C3 H2BC3 CLP1 H1-1 OR4A5 OTUB1 RAB18 YPEL4
KIF5B MINDY2 AMBRA1 GSC2 PPT2 LOC100507547 PRRT1 UBL7 UBE2D1 SLTM CLTCL1 SEMA7A SKIC2 UBL7-DT PEX26 PSMG4 NELFE SSRP1 MGC15885 DDB2 SNORD48 SNORD52 C2 IPMK EHMT2
UPF2 ZBTB12 FARS2 PPM1F MIR1236 CISD1 MAPK1 LOC100129138 RRP7A UQCC2 MYOZ1 LGALS12 MIR3934 SLC22A23 HSFY1P1 CFB PLAAT4 MAPK6 ARHGAP1 VIM VWA7 HSPA1B VARS1 HSPA1L LSM2
HSPA1A PARD3-DT C22orf39 MRPL40 LOC100286925 UFD1 VPS52 SLC44A4 LRIG2 CNOT12 AP4E1 SNHG32 ATAD5 MADD AGPAT1 SLFN13 SLFN12 GRM4 PRSS16 CDC45 NR1H3 ACP2 MIR130A RNF5 CRYBB2P1
PTBP2 EVI5 GNB5 ADAP2 NEU1 TRPM7 TUBB2B CSTPP1 DKK1 PRKG1-AS1 P2RX3 PLAU DCAF13P3 RTN4RL2 C10orf55 HIRA DNAJA1P5 RUNX2 CLK3 H2AC8 H2BC8 H3C12 OLFM3 SLC39A13 BPHL
TEFM ARID3B PSMC3 BCL2L13 DGKZ MIR4688 MDK OR4C6 HARBI1 CHRM4 PRAMENP LOC100287329 CRLF3 ARGFXP2 NEDD4 ISLR2 MRLN MIR4487 PLAAT5 DPYD-AS1 H3C6 UBE2L6 SLFN12L KLF6 GPSM3
PBX2 CECR2 DRICH1 IGLL1 GPANK1 SMTNL1 CYP1A2 MIR4513 TIMM10 TLN2 LEO1 EXOC2 AQP9 CGNL1 CSK AGER PML RPS10 ECHDC3 CLIC1 IP6K3 TOP3B MICAL3 AMY1C AMY1B
SPI1 MIR4733 ATG13 GOLGA6A LOC732265 LOC283731 PRG3 KIFC1 LOC100507194 SLC25A18 H2BC17 IGLL3P CSNK2B STRA6 SLC43A3 PLAAT2 RBPMS2 CREB3L1 OR4A47 H2AC17 LRRC37B SH3GL1P1 AKR7A2P1 SLC16A1 TUBB2A
GMDS-DT BCL2L10 HUS1B MIR1272 LOC100507855 CYP19A1 TGFBR3 RHOBTB1 SLFN11 RBM15 LTA AIF1 PRRC2A MIR4713 ATOSA SNORA38 BAG6 ISLR EDC3 SLC16A1-AS1 ARPP19 MIR137HG SUZ12P1 EXTL2 GAS2L2
CCL18 DDX39B ATP6V1G2-DDX39B MIR30B NRP1 RNF135 DGCR2 APOM C6orf47 VPS13C CYP1A1 ZNF609 HFM1 RASL10B MIR3160-1 MIR3160-2 MIR30D ITPR3 LOC643441 LOC400590 CYP39A1 SERPING1 TMOD2 MSH5 LY6G6C
LY6G6E LY6G6D MIR4646 MPIG6B LY6G5C LY6G5B DDAH2 LY6G6F ABHD16A HSP90B3P RREB1 FLJ41941 LOC100505985 NFKBIL1 AP2B1 RPP40 MSH5-SAPCD1 COPRS ST8SIA6-AS1 ADA2 USP50 DEFB112 DEFB110 LOC440600 LMAN1L
MYBPC3 LOC646021 SLFN14 PEX12 SNORD7 MBL2 PHF1 CUTA DPRXP4 SLC16A4 SUZ12 MIR5004 LRRC37BP1 SH3GL1P2 ST8SIA6 POM121L2 LINC01553 LOC100270746 NOTCH4 IL17RA PRG2 MIR648 LOC100131289 BMS1P20 MIR137
MIR2682 LOC100129033 LINC00703 GUSBP2 TMEM121B KYAT3 RBMXL1 STOML1 LINC00240 C11orf96 CDC7 OR2B2 TMOD3 LOC100507506 LOC100129461 NCR3 TNF LST1 LTB LYSMD2 SLC6A4 GPR88 SLC30A7 ATP6V1G2 F13A1
CCDC6 BID VPREB1 FAM217A CPLX3 SNORD117 SNORD84 TRIM27 XKR3 LOC401242 VCAM1 C2CD4A PXDC1 SYNGAP1 TBC1D29P SAPCD1 BARHL2 HDHD5-AS1 CLDN5 RPS10-NUDT3 RIPK1 HDHD5 ECI2 CECR3 MCCD1
TEX56P ARID5B DBT MOV10 NUDT3 RHOC PPM1J LAMTOR5 SCGB2A2 SCGB1D2 NF1 GBP3 PKN2 SEPHS1 LOC149351 TAOK1 ZNF644 RCAN2 TIPE3 LOC100128356 SUPT3H TRIM33 MIR586 ANKRD62P1-PARP4P3 HMGA1
LOC100507336 SMIM29 MLN LEMD2 SPG21 MAML1 TPTEP1 EVI2A MIR4293 LOC729970 RAB11FIP4 SNORD21 PROSER2 MRNIP RHOT1 BRD2 RPL5 ULK3 LOC285768 MGAT4B SNORA66 LINC00528 LINC01349 DPH5 DGCR11
BTNL2 TAFA3 DIPK1A MIR5683 LOC643355 HCG25 TRIM38 CDK1 SLC44A3 MIR3198-1 PROSER2-AS1 PPARD LRRC39 GTF2B RPL10A UTP6 TAF11 DIS3L TRMT13 EVI2B FANCE LOC100129046 TIPIN MAGI3 PI4KAP2
RIMBP3C TMEM191C OMG H1-3 PLPPR5 SCARNA14 CECR7 RTCA-AS1 CDC14A TMEM98 TP53I13 LOC100506596 SQSTM1 FAM81A DTNBP1 MIR3155B MIR3155A MIR1265 MTFMT CCL3 CSDE1 RWDD3 H4C7 H4C6 BCAR3
SCAMP2 ILRUN H3C7 GAB4 ZBTB9 MIR1275 ALG14 FOXF2 TRIP4 LTC4S MIR1229 CNN3 CCDC33 HLA-DMA LOXL1 SSR1 PCLAF GOSR1 PRP4K HERC1 BAK1 CPD KU-MEL-3 TEAD3 FLJ31662
CCT8L2 GIT1 SNRPC KCNA3 BLMH TBC1D9B CYP11A1 SASS6 LY86-AS1 BLTP3A LRRC8D LOC729739 LOC100506207 PAK1IP1 SLC71A1 MESD USP3-AS1 FBXL22 ABCA4 HCG23 ABHD15 LINC00336 GGNBP1 RAB11A BNIP5
LINC01012 CAPZA1 DEFB114 DEFB113 RNU6-19P HACD3 INTS14 ST7L SCAMP5 MDC1 SLC24A1 TUBB MIR553 RTCA MIR190A DEFB133 LOXL1-AS1 PPCDC DPP8 OR2H1 DGCR6 SLC35A3 TCF19 INKA2 LOC100506530
INKA2-AS1 DDX20 NUTF2P4 FAM219B SNX7 DGCR5 SIKE1 SPDEF PFKFB3 MPI PRODH MOCS1 MIR193A CUL7

Gene set: NCI-H1869
disease: squamous cell carcinoma (lung primary) (Cell Line Ontology, CLO_0008024)
